# gastric acid secretion

Organism: Homo sapiens
Source: Gene Ontology annotations
Aspect: biological process
Evidence codes: IEA electronic annotation

The regulated release of gastric acid (hydrochloric acid) by parietal or oxyntic cells during digestion.

Genes annotated directly: involved in, IEA (6):
- HRH2 (histamine receptor H2)
- NMU (neuromedin U)
- GHRL (ghrelin and obestatin prepropeptide)
- CHRM5 (cholinergic receptor muscarinic 5)
- KCNQ1 (potassium voltage-gated channel subfamily Q member 1)
- SLC26A7 (solute carrier family 26 member 7)

Identifier: GO:0001696
Parent terms: is a digestive system process; is a acid secretion
Child terms with annotated genes: gastrin-induced gastric acid secretion (1)
